Organism: Homo sapiens
Source: GeneSigDB
Tissue: Lymphoma
Study organism: Human
Platform: miRNA Array
Source paper: PMID 20448109, Table1b1

Genes (8):
MIR223 MIR342 MIR191 MIR181A1 MIR186 MIR423 MIR150 MIR376C

Signature: Lymphoma_Ballabio10_10genes_DownRegulated
Table 1a. Ten most discriminatory down-regulated microRNAs differentially expressed (P < 0.05) between SzS (n = 21) and CD4+ controls (n = 6). Negative fold changes are down-regulated in SzS samples compared to controls. MicroRNAs also associated (P < 0.05) with B-cell lymphoma8 are indicated in bold
